Organism: Homo sapiens
Source: Probes & Drugs

Targets (6):
- AMPC: biochemical pActivity 4.0
- GLA (galactosidase alpha): biochemical pActivity 5.6
- ALDH1A1 (aldehyde dehydrogenase 1 family member A1): biochemical pActivity 4.4
- ATM (ATM serine/threonine kinase): biochemical pActivity 4.45
- RAB9A (RAB9A, member RAS oncogene family): biochemical pActivity 6.15
- NPC1 (NPC intracellular cholesterol transporter 1): biochemical pActivity 6.1

Compound: PD233555
